microRNA set: mRNA transcription by RNA polymerase II
Species: Homo sapiens
Database: miEAA, miRPathDB GO Biological process mature

microRNAs (2):
hsa-miR-200a-3p hsa-miR-223-3p
